# MP_ABNORMAL_NASAL_GLAND_MORPHOLOGY

Organism: Mus musculus
Source: MSigDB 2026.2.Mm, Mammalian Phenotype Ontology

any structural anomaly of any of the seromucous glands found in the respiratory region of the nasal mucous membrane, including anterior serous glands, seromucous glands, and Bowman glands

Members (7):
Gnptab, Tfcp2l1, Fgf10, Sec23b, Eda, Cdk13, Fgfr2

Exact source: MP:0013580
